Organism: Mus musculus
Source: RegNetwork

Targets (3):
Gtf2e2, Ndn, Sox6

Regulator: Dazap2 (DAZ associated protein 2)
